GO term: THO complex part of transcription export complex
Species: Candida albicans SC5314
Database: Gene Ontology annotations
Description: The THO complex when it is part of the TREX (TRanscription EXport) complex that is involved in coupling transcription to export of mRNAs to the cytoplasm. In S. cerevisiae, it is composed of four subunits: Hpr1, Tho2, Thp1, and Mft1, while the human complex is composed of 7 subunits.
Identifier: GO:0000445
Synonyms: THO complex part of TREX complex
Parent terms: is a THO complex; part of transcription export complex
Aspect: cellular component
Evidence codes: IBA biological aspect of ancestor

Genes annotated directly (2):
- CAALFM_C204870CA (uncharacterized protein): part of, IBA
- CAALFM_C500840WA (uncharacterized protein): part of, IBA
